# cataract 9 multiple types

Organism: Rattus norvegicus
Source: Alliance of Genome Resources disease annotations
Evidence codes: IEA electronic annotation

A cataract that has material basis in autosomal recessive or autosomal dominant inheritance of heterozygous or homozygous mutation in the CRYAA gene, which encodes alpha-A-crystallin, on chromosome 21q22.

Associated genes (2):
- Pitx3 (paired-like homeodomain 3): implicated via orthology, IEA based on PITX3 (Hsa)
- Cryaa (crystallin, alpha A): implicated via orthology, IEA based on CRYAA (Hsa), Cryaa (Mmu)

Identifier: DOID:0110266
Synonyms: Cataract 9, multiple types, with or without microcornea; CRYAA-related disorder; CTRCT9
Parent terms: is a autosomal dominant disease; is a autosomal recessive disease; is a cataract
